Organism: Mus musculus
Source: miEAA, miRWalk GO mature

microRNAs (3):
mmu-miR-15a-5p, mmu-miR-24-3p, mmu-miR-26a-5p

microRNA set: GO0051901 positive regulation of mitochondrial depolarization
